# regulation of dendrite morphogenesis (GO:0048814)

Organism: Caenorhabditis elegans
Source: WormEnrichr library GO Biological Process GeneRIF Predicted zscore
Set type: genes predicted for the term from their co-expression with genes already linked to it

Genes (200):
rga-9 F46H5.4 lgl-1 col-121 unc-33 set-16 ncx-3 zoo-1 fln-2 gei-8 T04F8.9 unc-73 F26F12.3 osg-1 snf-1 klc-2 ptp-3 alg-1 coh-1 kal-1 tsp-17 igcm-2 ttx-1 egl-30 F07A5.4
cst-1 ajm-1 dpy-21 dex-1 fmil-1 pros-1 C05A9.2 attf-4 fmi-1 Y43F8C.3 ptrn-1 zfp-1 mig-10 sax-3 syd-2 chts-1 F47G4.4 syg-1 unc-84 C16H3.3 F53B3.5 arrd-4 Y75B8A.6 bet-2 sma-1
tol-1 hmr-1 B0228.6 aat-3 K01A2.3 dpy-27 ced-11 cdh-4 ldb-1 unc-6 apa-2 C05E11.3 ncam-1 dlg-1 dip-2 mig-38 let-526 agr-1 F13E9.11 sdn-1 daf-3 eri-12 faxc-1 W01C8.5 lam-3
Y39G10AR.11 efn-2 zig-10 ten-1 ttyh-1 ZK287.1 tag-278 lam-2 jmjd-3.1 zag-1 Y64G10A.7 sup-12 cnt-2 C33D9.5 chd-3 rga-2 bed-2 afd-1 nsy-4 nsy-1 cdh-3 lin-59 clc-6 jac-1 mig-15
igcm-3 F11D5.1 slo-1 crb-1 cest-17 cwn-1 lron-11 atf-2 magi-1 F54C8.6 ptr-25 C46C2.2 hlb-1 din-1 ebax-1 sup-26 vab-15 vab-1 B0198.3 grdn-1 ddr-1 dpy-22 frm-2 mab-20 R09E10.5
T09B4.5 toca-1 egl-27 myrf-2 chd-7 F25F8.1 ptp-1 col-76 nab-1 K09F5.6 spc-1 miz-1 syd-1 atgp-1 dys-1 C06B8.7 sma-9 lin-17 C14A11.2 inx-3 madd-2 R03H10.2 egl-46 ztf-6 dyf-7
ddr-2 skr-21 sup-37 hst-3.2 vab-3 W04A8.4 D2005.6 pha-4 ifa-3 cbp-1 unc-70 scd-1 F14B4.1 igcm-1 cam-1 set-19 syd-9 plx-2 clec-78 pxd-1 rsf-1 efn-4 F38B6.6 dep-1 rig-1
F10G8.8 dgn-1 F20C5.6 ceh-20 nlr-1 cdh-9 daf-19 F52G3.1 gogo-1 unc-5 mec-8 cutl-28 shn-1 dpy-17 W03G11.4 ephx-1 syg-2 T19C4.1 lrch-1 ceh-6 unc-44 gei-4 tln-1 hbl-1 C35E7.4
